R7stR
Caenorhabditis elegans, WormBase anatomy annotations

Male sensory rays, structural cell

Identifier: WBbt:0003996
Parent terms: is a post-embryonic cell; is a ray structural cell; part of ray 7 right

Genes expressed here (10):
- chn-1 (E3 ubiquitin-protein ligase CHIP): uncertain, WBPaper00006537
- sin-3 (Paired amphipathic helix protein sin-3): WBPaper00029394
- eff-1 (Protein kinase domain-containing protein): uncertain, WBPaper00005122
- hsp-43 (SHSP domain-containing protein): uncertain, WBPaper00004387
- unc-130 (Forkhead box protein unc-130): WBPaper00004380
- mab-7 (Protein male abnormal 7): WBPaper00031131
- ceh-13 (Homeobox protein ceh-13): WBPaper00005911
- plx-2 (Plexin-2): WBPaper00006490
- ram-5 (ZP domain-containing protein): WBPaper00004197
- rcan-1 (Calcipressin-like protein): uncertain, WBPaper00005829

Genes expressed here: uncertain, WBPaper00013489 (13):
- cwp-2 (uncharacterized protein)
- aptf-4 (Transcription factor aptf-4)
- srw-140 (G-protein coupled receptors family 1 profile domain-containing protein)
- AH6.3 (uncharacterized protein)
- cwp-3 (Coexpressed With Polycystins)
- cwp-4 (Coexpressed With Polycystins)
- ces-2 (Transcription factor ces-2)
- egl-46 (Transcription factor egl-46)
- cwp-1 (uncharacterized protein)
- ceh-48 (One cut domain family member)
- twk-9 (Potassium channel domain-containing protein;TWiK family of potassium channels protein 9)
- hlh-10 (Helix-loop-helix protein 10)
- tbb-4 (Tubulin beta-4 chain)
